Organism: Homo sapiens
Source: Harmonizome dataset HMDB Metabolites of Enzymes
Set type: metabolite
Association: protein-metabolite associations by manual literature curation
Measurement: association by literature curation

Genes (34):
APOA1, APOA4, APOA5, APOB, APOC3, APOE, CD36, CEL, CES1, CETP, CPT1A, CPT1B, CPT2, DGAT1, DGAT2, LIPA, LIPC, LIPE, LIPF, LIPG, LPL, MGLL, MOGAT1, MOGAT2, MOGAT3,
MTTP, P4HB, PLB1, PNLIP, PNLIPRP1, PNLIPRP2, PNPLA3, PNPLA4, SLC27A1

Gene set: TG(24:1(15Z)/18:4(6Z,9Z,12Z,15Z)/20:4(8Z,11Z,14Z,17Z))
Link: http://www.hmdb.ca/metabolites/HMDB52312
